apoptosis: decreased (amiodarone)
Saccharomyces cerevisiae S288C, Saccharomyces Genome Database phenotype annotations

Parent terms: is a apoptosis: decreased

Genes whose perturbation gives this phenotype (3):
- LAM1 (Lam1p): null, classical genetics, decreased sensitivity to amiodarone-induced regulated cell death; survival increased from 5% in wt c PMID:32564734
- SIP3 (Sip3p): null, classical genetics, decreased sensitivity to amiodarone-induced regulated cell death; survival increased from 5% in wt c PMID:32564734
- YSP2 (Ysp2p): null, classical genetics, decreased sensitivity to amiodarone-induced regulated cell death; survival increased from 5% wt cell PMID:32564734
